Set: hsa-miR-599
Species: Homo sapiens
Database: Harmonizome dataset TargetScan Predicted Nonconserved microRNA Targets
Description: microRNA 599. microRNAs (miRNAs) are short (20-24 nt) non-coding RNAs that are involved in post-transcriptional regulation of gene expression in multicellular organisms by affecting both the stability and translation of mRNAs. miRNAs are transcribed by RNA polymerase II as part of capped and polyadenylated primary transcripts (pri-miRNAs) that can be either protein-coding or non-coding. The primary transcript is cleaved by the Drosha ribonuclease III enzyme to produce an approximately 70-nt stem-loop precursor miRNA (pre-miRNA), which is further cleaved by the cytoplasmic Dicer ribonuclease to generate the mature miRNA and antisense miRNA star (miRNA*) products. The mature miRNA is incorporated into a RNA-induced silencing complex (RISC), which recognizes target mRNAs through imperfect base pairing with the miRNA and most commonly results in translational inhibition or destabilization of the target mRNA. The RefSeq represents the predicted microRNA stem-loop. [provided by RefSeq, Sep 2009] (NCBI Entrez Gene Database, 693184)
Link: http://www.targetscan.org/cgi-bin/targetscan/vert_70/targetscan.cgi?mirg=hsa-miR-599
Set type: microRNA
Association: target gene-microRNA associations predicted using nonconserved miRNA seed sequences
Measurement: association by computational motif search

Genes (426):
SHC4, GPD2, CPD, CLDND1, LINC02897, ADGRG7, TBX22, RBM46, PCDHB3, BST1, DISC1, CFAP44, PSMA1, ANHX, NETO1, CARTPT, MAB21L3, RAG2, BTNL3, ENO4, SNX29, LIX1, GIPC2, OAS2, TAP2,
ADAM2, IQCB1, MID2, MXI1, PDE1C, UVRAG, CP, PRKD1, DNAJC24, CD58, SRSF3, PAG1, TAF2, ZNF134, BARX1, PRR23A, CCL16, NEK7, ARFGEF3, EHF, EPCAM, SANBR, ROCK1, NSL1, MYOZ2,
NUP35, IFNAR1, TAF4B, CLASP2, XPOT, SGCG, PCSK5, TGFB2, HAUS7, SH3RF3, ANKRD36B, TRUB2, CEACAM21, C5AR2, WDR91, ADGRE2, GPR65, RBPJ, ACAA2, SSX3, SLC7A11, STEAP2, CARD16, PAPPA, RASSF2,
C1orf21, SLC30A10, PAFAH1B1, TXNDC12, ADK, MTTP, SIX4, LMCD1, LAMC1, THAP5, SART1, ZKSCAN3, ISCA1, DNMT3A, NR2E1, DNAJC18, DEUP1, MRPL49, SLC47A1, SPATA31D4, SPRY2, MAB21L2, YPEL5, HEY2, ZEB1,
PRUNE2, C1orf94, PTHLH, GDAP1, OPA3, DEPTOR, WNT7B, OGT, PSD2, MCM2, FAM111B, IQCJ, PIP5K1C, SPINT4, PTBP1, C1RL, SLFN13, KLHL29, DNAJC21, LINC01205, QSOX1, SOX9, ABO, C6orf120, ALPK1,
TENT2, RSRC1, KCNA2, MBP, PMP2, NIP7, ATMIN, IDH3A, MTHFD2L, CELSR1, MRPL22, GARIN1B, VAV2, MICAL2, FCRL4, STAT1, PLEKHM3, POTEA, ATG10, GLYAT, MARCHF3, SPATA13, EAF1, CHGB, ACACA,
AKAP19, TRDN, GIMAP8, TMEM8B, CSNK2A2, SLC38A1, LILRA5, SLFN11, SLC25A16, DSE, PPP1R14D, PLAAT2, NIPSNAP2, CLPX, KPNA3, SEMA3D, DNAI4, FZD6, FAM168A, SYNE4, OMA1, MPPED2, RNF186, PRKN, CCDC62,
XG, AP1S3, ULBP1, ERLN, EIF5A2, HLTF, TSC22D1, PRELID2, ODF2L, ADAMTSL4, SELENOP, CERS2, XCL1, EXOC7, SNX27, ZNF763, MITF, AK3, CTSV, TIRAP, GCSAML, LYPLAL1, RBMS3, CXADR, FAM13C,
ADAM12, ATP1A4, HAVCR2, MYO5B, CCNY, POLR3D, SCD, URB1, ACTR5, LAMA3, NFIA, ZNF451, ABCC6, PCNP, AK2, NUP50, LTBP2, PRPSAP1, RTN1, IL12B, SPARC, RNF152, TMLHE, TOR2A, FOXL1,
SNCA, RNF10, CD200, F2RL3, ATG7, ABHD14A, RNF182, GCSAM, VIP, MAGI1, KREMEN1, PIGM, STYK1, GBP5, GPBP1L1, TTL, KBTBD6, BCL11A, EML1, ANK1, RRN3, FOXJ2, SLC24A4, MYCL, NEIL3,
ANKRD13B, CDC14A, CLASP1, UNC5D, LTB4R, ESRP1, ZFP30, RAD51B, SH2D4A, SP100, SYNPO2, CYP11B1, ABCC4, L3MBTL3, PTPN20, CD84, KATNAL1, ERAP1, ATP10B, MXRA7, LY9, RFFL, IL1RAP, CNR2, ARHGDIB,
IFT80, APLF, PTGFR, GFI1, ZNF230, IL18R1, KMO, ELOB, ITPRIPL2, UFSP2, NCMAP, RERG, STPG2, DEK, TMEM132B, M6PR, MAPK10, UBLCP1, FOXK1, SLCO5A1, CDIN1, CD276, XAF1, CTCFL, EDN1,
KMT5A, SMCO3, SKA1, NUCKS1, LUZP2, OSTM1, PHF24, ASB7, ALDOB, TRIML1, LOC100132146, C3orf62, DNAJC25, PODXL, PUS10, ZNF35, DDX28, KLF11, ARHGAP6, KLHL38, UBAP1, ST7, PLAAT5, ZDHHC16, SOCS4,
PLA2G3, PLB1, FANCD2, RSPO1, TMED10, PRR23C, USP42, AMELX, CTSS, STN1, SLC4A4, CDNF, USP24, LHX3, PLEKHG4B, ALG2, ZNF564, POTEF, ELOVL6, NNT, LRP2BP, SEMA3G, MISP, HOXA5, KIAA0040,
SLF2, TLL2, SYT14, PRIM2, HEATR5A, PPCS, WDR55, MS4A6A, PDGFRA, ASCC3, VMA22, CCDC149, BOD1L1, NAA60, MEN1, FNIP1, MAML3, PDZD2, SNTB1, SLC39A10, ZNF829, LYPD6, AMELY, GSTM4, ZNF286A,
ZNF286B, RGS5, SSH1, NHSL3, CAPN2, GTF2H1, DAAM2, SLC18A2, TJP2, GMFB, CEP57, CNRIP1, SLC2A12, CYP1B1, N4BP2L1, SURF6, SCD5, EPSTI1, SPOCK1, COPS8, ENPP1, PHLDB2, ZNF823, KLHL5, HSF5,
ARIH1, KERA, MS4A4A, ITPR2, ANGPT2, ZC2HC1A, GABRG1, CPLX3, TRIM35, MAGEE2, EGLN1, CMTM4, RARS1, THUMPD3, TRIQK, POLR1G, SGPL1, MBTD1, CA5B, PRG4, RNF128, VSTM4, SATB2, CNDP2, RILPL1,
ABCD3
